Organism: Homo sapiens
Source: Harmonizome dataset HMDB Metabolites of Enzymes
Set type: metabolite
Association: protein-metabolite associations by manual literature curation
Measurement: association by literature curation

Genes (34):
- APOA1 (apolipoprotein A1)
- APOA4 (apolipoprotein A4)
- APOA5 (apolipoprotein A5)
- APOB (apolipoprotein B)
- APOC3 (apolipoprotein C3)
- APOE (apolipoprotein E)
- CD36 (CD36 molecule (CD36 blood group))
- CEL (carboxyl ester lipase)
- CES1 (carboxylesterase 1)
- CETP (cholesteryl ester transfer protein)
- CPT1A (carnitine palmitoyltransferase 1A)
- CPT1B (carnitine palmitoyltransferase 1B)
- CPT2 (carnitine palmitoyltransferase 2)
- DGAT1 (diacylglycerol O-acyltransferase 1)
- DGAT2 (diacylglycerol O-acyltransferase 2)
- LIPA (lipase A, lysosomal acid type)
- LIPC (lipase C, hepatic type)
- LIPE (lipase E, hormone sensitive type)
- LIPF (lipase F, gastric type)
- LIPG (lipase G, endothelial type)
- LPL (lipoprotein lipase)
- MGLL (monoglyceride lipase)
- MOGAT1 (monoacylglycerol O-acyltransferase 1)
- MOGAT2 (monoacylglycerol O-acyltransferase 2)
- MOGAT3 (monoacylglycerol O-acyltransferase 3)
- MTTP (microsomal triglyceride transfer protein)
- P4HB (prolyl 4-hydroxylase subunit beta)
- PLB1 (phospholipase B1)
- PNLIP (pancreatic lipase)
- PNLIPRP1 (pancreatic lipase related protein 1)
- PNLIPRP2 (pancreatic lipase related protein 2 (gene/pseudogene))
- PNPLA3 (patatin like domain 3, 1-acylglycerol-3-phosphate O-acyltransferase)
- PNPLA4 (patatin like domain 4, phospholipase and triacylglycerol lipase)
- SLC27A1 (solute carrier family 27 member 1)

Set: TG(18:1(9Z)/18:1(11Z)/20:3n6)
Link: http://www.hmdb.ca/metabolites/HMDB49889
